negative regulation of fibroblast migration
Mus musculus, Gene Ontology annotations

Any process that decreases the rate, frequency or extent of fibroblast cell migration. Fibroblast cell migration is accomplished by extension and retraction of a pseudopodium.

Identifier: GO:0010764
Synonyms: negative regulation of fibroblast cell migration
Parent terms: is a regulation of fibroblast migration; is a negative regulation of cell migration
Regulates: negatively regulates fibroblast migration
Child terms with annotated genes: negative regulation of hepatic stellate cell migration (1)
Aspect: biological process
Evidence codes: IBA biological aspect of ancestor; IDA direct assay; IEA electronic annotation; IMP mutant phenotype; ISO sequence orthology; ISS sequence or structural similarity

Genes annotated directly (6):
- Braf (B-Raf proto-oncogene, serine/threonine kinase): acts upstream of or within, IMP PMID:15199148
- Fgf2 (fibroblast growth factor 2): involved in, IEA; ISO
- Hyal2 (hyaluronoglucosaminidase 2): involved in, ISS; IEA; ISO
- Itgb1bp1 (integrin beta 1 binding protein 1): involved in, IDA PMID:18227284
- Macir (macrophage immunometabolism regulator): acts upstream of or within, IMP (negatively regulates fibroblast migration) PMID:26316022 | involved in, IBA
- Rac1 (Rac family small GTPase 1): involved in, IEA; ISO

Genes annotated directly: involved in, ISO (4):
- Arhgap4 (Rho GTPase activating protein 4)
- Cygb (cytoglobin)
- Has1 (hyaluronan synthase 1)
- Zeb2 (zinc finger E-box binding homeobox 2)

Further genes annotated to more specific terms (1):
Adipor2
